GO term: histone crotonyltransferase activity
Species: Saccharomyces cerevisiae S288C
Database: Gene Ontology annotations
Description: Catalysis of the reaction: crotonyl-CoA + histone = CoA + crotonyl-histone.
Identifier: GO:0140068
Parent terms: is a peptide crotonyltransferase activity; is a histone modifying activity
Aspect: molecular function
Evidence codes: IDA direct assay

Genes annotated directly (2):
- ESA1 (NuA4 histone acetyltransferase complex catalytic subunit ESA1): enables, IDA PMID:31699900
- GCN5 (histone acetyltransferase GCN5): enables, IDA PMID:31699900
